Organism: Homo sapiens
Source: Enrichr library BioPlex 2017
Set type: proteins that physically interact with the named protein or belong to its complex
Resource: http://bioplex.hms.harvard.edu/

Genes (14):
B3GNT1, PMEL, ADAM32, IL13RA2, CD1E, CDC50B, SCARA3, C5AR2, TRHDE, CLDND1, CD1B, CLU, TLR5, SCGB2A2

Gene list: MAN1A2
